GO term: phospholipid binding
Species: Caenorhabditis elegans
Database: Gene Ontology annotations
Description: Binding to a phospholipid, a class of lipids containing phosphoric acid as a mono- or diester.
Identifier: GO:0005543
Parent terms: is a lipid binding
Child terms with annotated genes: phosphatidylserine binding (7); calcium-dependent phospholipid binding (22); 1-phosphatidylinositol binding (5); phosphatidylethanolamine binding (7); phosphatidylcholine binding (6); phosphatidic acid binding (2); phosphatidylinositol phosphate binding (41); ceramide 1-phosphate binding (3)
Aspect: molecular function
Evidence codes: IBA biological aspect of ancestor; IEA electronic annotation

Genes annotated directly: enables, IBA (11):
Y69A2AL.2, npp-11, Y57G11C.22, npp-19, F54C8.7, npp-4, sdpn-1, M04F3.5, amph-1, epn-1, rsd-3

Genes annotated directly: enables, IEA (7):
unc-70, sma-1, efa-6, unc-11, hipr-1, unc-13, tag-138

Further genes annotated to more specific terms (76):
- aka-1 (FYVE-type domain-containing protein)
- akt-1 (Serine/threonine-protein kinase akt-1)
- akt-2 (Serine/threonine-protein kinase akt-2)
- atg-18 (Autophagy-related protein 18)
- atg-2 (Autophagy-related protein 2)
- bbs-5 (BBSome complex member bbs-5)
- ccd-5 (C2 domain-containing protein)
- ced-12 (Cell death abnormality protein 12)
- cla-1 (Protein clarinet)
- cnt-1 (ANK_REP_REGION domain-containing protein;Arf-GAP with coiled-coil, ANK repeat and PH domain-containing protein 2;Truncated cnt-1)
- cpna-3 (VWFA domain-containing protein)
- cpna-4 (Copine C-terminal domain-containing protein)
- cpna-5 (Copine family protein 5)
- DH11.5 (C2 domain-containing protein)
- eea-1 (FYVE-type domain-containing protein)
- epg-6 (Ectopic P granules protein 6)
- esyt-2 (C2 domain-containing protein)
- exoc-7 (Exocyst complex component 7)
- F22G12.4 (ANK_REP_REGION domain-containing protein;FYVE-type domain-containing protein)
- F23H11.4 (Rho-GAP domain-containing protein)
- F55D12.2 (CRAL-TRIO domain-containing protein)
- fer-1 (C2 domain-containing protein;Sperm vesicle fusion protein fer-1)
- fli-1 (Protein flightless-1 homolog)
- gem-4 (Nicotinic receptor-associated protein 1)
- gsnl-1 (Gelsolin-like protein 1)
- hgrs-1 (Hepatocyte growth factor-regulated tyrosine kinase substrate)
- hum-5 (Unconventional myosin-Id)
- ipla-1 (Intracellular phospholipase A1)
- K08E4.2 (Glycolipid transfer protein domain-containing protein)
- K10B4.3 (Protein melted homolog)
- lgg-1 (Protein lgg-1)
- lgg-2 (Protein lgg;Protein lgg-2)
- lst-2 (Lateral signaling target protein 2)
- lst-4 (PX domain-containing protein;Sorting nexin lst-4)
- mtm-1 (Phosphatidylinositol-3,5-bisphosphate 3-phosphatase mtm-1)
- nex-2 (Annexin)
- nex-3 (Annexin)
- nex-4 (Annexin)
- nra-1 (Nicotinic receptor-associated protein 1)
- nrf-5 (Nose resistant to fluoxetine protein 5)
- pcyt-1 (Putative choline-phosphate cytidylyltransferase;choline-phosphate cytidylyltransferase)
- pitp-1 (DDHD domain-containing protein)
- psr-1 (Bifunctional arginine demethylase and lysyl-hydroxylase psr-1;JmjC domain-containing protein)
- rme-4 (UDENN domain-containing protein)
- sec-3 (Exocyst complex component 1)
- sgk-1 (Serine/threonine-protein kinase sgk-1)
- sinh-1 (Stress-activated map kinase-interacting protein 1 homolog)
- snt-1 (C2 domain-containing protein;Synaptotagmin-1)
- snt-2 (Synaptotagmin 2)
- snt-3 (C2 domain-containing protein)
- snt-4 (C2 domain-containing protein)
- snt-5 (C2 domain-containing protein)
- snt-6 (C2 domain-containing protein)
- snt-7 (C2 domain-containing protein)
- snx-1 (PX domain-containing protein)
- snx-27 (Sorting nexin-27)
- snx-3 (Sorting nexin-3)
- sue-1 (C2 domain-containing protein)
- T27E4.1 (C2 domain-containing protein)
- tag-296 (Glycolipid transfer protein domain-containing protein)
- ttr-52 (Transthyretin-like protein 52)
- unc-104 (Kinesin-like protein unc-104)
- unc-132 (NadR/Ttd14 AAA domain-containing protein)
- unc-31 (Calcium-dependent secretion activator)
- viln-1 (HP domain-containing protein)
- vps-36 (Vacuolar protein-sorting-associated protein 36)
- wdfy-2 (WD repeat and FYVE domain-containing protein 2)
- Y18H1A.11 (choline-phosphate cytidylyltransferase)
- Y47G6A.18 (Golgi phosphoprotein 3 homolog sauron)
- Y54F10AR.1 (Phosphatidylinositol transfer protein N-terminal domain-containing protein)
- Y56A3A.16 (Rubicon Homology domain-containing protein)
- Y71G12B.17 (Phosphatidylinositol transfer protein N-terminal domain-containing protein)
- Y82E9BR.14 (Glycolipid transfer protein domain-containing protein)
- ZC247.1 (63 kDa sperm flagellar membrane protein)
- zfyv-19 (FYVE-type domain-containing protein)
- ZK632.12 (uncharacterized protein)
